# GATIFLOXACIN

Organism: Homo sapiens
Source: Probes & Drugs

Targets (16):
- TDP1 (tyrosyl-DNA phosphodiesterase 1): biochemical pActivity 4.55
- KDM4E (lysine demethylase 4E): biochemical pActivity 4.6
- PARE: inhibitor
- PARC: biochemical pActivity 5.92
- KCNH2 (potassium voltage-gated channel subfamily H member 2): biochemical pActivity 4.62
- GYRA: biochemical pActivity 4.55
- PRKD3 (protein kinase D3): biochemical pActivity 5.1
- CLK2 (CDC like kinase 2): biochemical pActivity 5.1
- CLK4 (CDC like kinase 4): biochemical pActivity 5.4
- OPRM1 (opioid receptor mu 1): biochemical pActivity 4.55
- SKA: biochemical pActivity 6.17
- HSD17B10 (hydroxysteroid 17-beta dehydrogenase 10): biochemical pActivity 4.5
- GYRB: inhibitor; biochemical pActivity 6.3; drug target
- HPGD (15-hydroxyprostaglandin dehydrogenase): biochemical pActivity 4.55
- ALOX15 (arachidonate 15-lipoxygenase): biochemical pActivity 4.7
- ALDH1A1 (aldehyde dehydrogenase 1 family member A1): biochemical pActivity 4.55
